# PMC2774790__F6

Organism: Homo sapiens
Source: Harmonizome dataset PFOCR Pathway Figure Associations 2024
Set type: pathway
Association: protein-pathway associations extracted from figures in published literature
Measurement: association by literature curation

Proteome Profile of Functional Mitochondria from Human Skeletal Muscle Using One-Dimensional Gel Electrophoresis and HPLC-ESI-MS/MS (Pathway Figure Optical Character Recognition, )

Genes (31):
HSD17B10, CPT2, ACO2, ACADVL, SUCLG1, CPT1B, IDH2, CS, HADHA, ACSL3, OGDH, PDHA1, ACAA2, PDHB, ACSL1, ACADSB, ACADS, MDH2, SUCLG2, DECR1, HADHB, DLST, ACADM, SDHA, ECHS1,
MDH1, IDH3G, HADH, SUCLA2, ECH1, DLAT

Study: PMC2774790
Link: https://pfocr.wikipathways.org/figures/PMC2774790__F6.html
